regulation of DNA replication
Candida parapsilosis CDC317, Gene Ontology annotations

Any process that modulates the frequency, rate or extent of DNA replication.

Identifier: GO:0006275
Parent terms: is a regulation of DNA metabolic process
Regulates: regulates DNA replication
Child terms with annotated genes: negative regulation of DNA replication (2); positive regulation of DNA replication (6); regulation of DNA-templated DNA replication (7)
Aspect: biological process
Evidence codes: IEA electronic annotation

Genes annotated directly (1):
- POL30 (proliferating cell nuclear antigen): acts upstream of or within, IEA

Further genes annotated to more specific terms (7):
- MEC1 (protein kinase)
- CDC4 (SCF ubiquitin ligase complex subunit)
- CPAR2_406290 (serine/threonine protein kinase)
- CDC7 (serine/threonine protein kinase)
- CDC6 (AAA family ATPase)
- CDC28 (cyclin-dependent serine/threonine-protein kinase)
- TEL1 (DNA-binding protein kinase)
